Transcription factor: THAP5 (THAP domain containing 5)
Species: Homo sapiens
Database: ChEA3 tissue library, pancreas
Content: genes co-expressed with the factor in samples of this tissue

Co-expressed genes (300):
TSNAX, MAP3K2, ZNF25, CEP120, ZNF510, FYTTD1, BLTP3B, HIPK3, ACAP2, RAB39B, KCTD18, PLEKHF2, PLCL2, ZNF148, SLC25A46, ARPP19, CLGN, PPM1A, AFTPH, RNF6, RAB33B, TMEM170B, TRIM23, ZZZ3, GOLM2,
RNF13, ECPAS, RRAGD, CYLD, ABHD10, C9orf72, THUMPD3, TTBK2, DPP8, MIGA1, MSANTD4, ZFP28, WDR47, ANKRD13C, CAPN7, ZRANB1, PJA2, CNOT6L, UFL1, DENND6A, CFAP97, ZNF24, UBR3, APPL1, GNPDA2,
PPP1CB, DNAJC3, ZBTB6, GPRASP3, FBXL5, HCFC2, SERINC1, SNX13, FNIP1, TBCEL, TIGD6, METTL14, RSBN1, SOCS4, KLHDC10, EIF4B, SEC22C, CIPC, TRAPPC8, RCAN3, RGS22, POLK, SMU1, SLC25A32, TMX4,
C2orf69, CEBPG, BAG5, ZHX1, BBS12, EPC2, RAB22A, PNMA2, NR3C1, CPEB4, ARMCX5, ZNF639, RAB21, SMAD4, NR1D2, ZNF570, ZNF175, GPRASP2, SLC2A13, SUCO, UBE2W, SDE2, ZFAND4, HSPA13, MTMR6,
FEM1B, HMGCLL1, TMEM167B, FAM169A, CPEB3, LIN7C, AGGF1, NAP1L2, TUNAR, ZNF800, PDZD8, UBQLN1, USP38, NUDT12, FHIP2A, ATMIN, ZNF658B, PRKAR1A, GPRASP1, GPATCH11, ZNF181, VPS54, STXBP5, ATP6V1A, RAB3GAP1,
RBM18, UHMK1, AP1AR, FBXO30, STXBP5L, BRAF, ENPP4, BPNT2, GNA13, ANXA7, LNPK, EAF1, ZC3H12C, WDR7, ZBTB41, UQCRB, SAR1B, HELQ, MACO1, RAB30, SLC30A9, KIAA1143, CHUK, SYT11, DYRK3,
UFM1, FAM171B, PTEN, SLC25A12, NR3C2, USP12, TBC1D15, RAB11FIP2, SENP6, ATP6V1B2, SYT4, PRMT9, SLC71A1, CDC40, CREBL2, TMEM132D, ARL1, IRAK4, FAM135B, LARP1B, DGKE, DNAJB14, ARL14EP, ATP6V1E1, ENSA,
IFIT5, RNF180, EXOC8, PRDM4, EIF4E3, KLHL2, CDC42SE2, CMTR2, UTP23, BCL2L13, NECAP1, PALS2, ASNSD1, LZTFL1, FBXL3, FBXO33, HDAC9, SPOPL, SOS2, ATF2, NUDT3, NAP1L3, HLF, CDS2, ATF6,
BRAP, SAMTOR, DMXL1, JAZF1, ZNF420, ZNF559, TBK1, SH3GLB1, PPM1E, ZFP3, TMED7, COG3, LIN54, SARS1, SOCS5, SLU7, USP16, MBP, SCAMP1, ZNF717, LONRF2, ZNF14, DYNC1I1, IFT70A, NAA30,
TVP23B, UBE3A, PPM1L, SNRK, ZXDA, ZNF304, CCDC149, CPE, SELENOI, EPS15, ARL8B, MCM9, TMEM38B, FAM199X, SCG5, CSDE1, EFL1, RANBP6, RABEP1, ARB2A, MID2, PPP1R2, TMED8, PAFAH1B1, NSUN3,
SRP54, PAM, RAPH1, TMEM106B, KIAA0408, GNG2, URI1, ZNF654, GOLGA5, RPRD1A, DDX24, DYRK1A, RLIM, MEF2A, MCPH1, ZMYND11, UBL3, TRIM37, SECISBP2L, PEG3, SS18, UBE2J1, RPS6KA3, CNOT7, ZDHHC2,
STAM2, GDAP1, ZNF583, RETREG1, SPAST, FAM204A, RP11-113D6.10, DNAJC6, EML5, ARL15, KICS2, SLC4A10, AIMP1, SETX, SHOC2, SAMD8, FGFR1OP2, PGGT1B, ANKEF1, MGAT4A, CCNY, ANKRD34C, RMND5A, HIPK1, ZFYVE9
